Organism: Caenorhabditis elegans
Source: Gene Ontology annotations
Aspect: biological process
Evidence codes: IMP mutant phenotype

Genes annotated directly (1):
- mec-7 (Tubulin beta-1 chain): involved in, IMP PMID:7227647

Further genes annotated to more specific terms (10):
- mec-1 (BPTI/Kunitz inhibitor domain-containing protein;CRE-MEC-1 protein;Papilin)
- mec-10 (Degenerin mec-10)
- mec-12 (Detyrosinated tubulin alpha-3 chain)
- mec-14 (NADP-dependent oxidoreductase domain-containing protein)
- mec-15 (F-box/WD repeat-containing protein mec-15)
- mec-18 (AMP-binding domain-containing protein)
- mec-2 (Band 7 domain-containing protein;Mechanosensory protein 2)
- mec-4 (Degenerin mec-4)
- mec-6 (Mechanosensory abnormality protein 6)
- mec-9 (Kunitz/Bovine pancreatic trypsin inhibitor domain protein)

GO term: detection of mechanical stimulus involved in sensory perception
The series of events in which a mechanical stimulus is received and converted into a molecular signal as part of sensory perception.
Identifier: GO:0050974
Synonyms: sensory detection of mechanical stimulus; sensory detection of mechanical stimulus during sensory perception; sensory perception, sensory detection of mechanical stimulus; sensory perception, sensory transduction of mechanical stimulus; sensory transduction of mechanical stimulus; sensory transduction of mechanical stimulus during sensory perception
Parent terms: is a detection of stimulus involved in sensory perception; is a detection of mechanical stimulus; part of sensory perception of mechanical stimulus
Child terms with annotated genes: detection of mechanical stimulus involved in sensory perception of touch (11)
